Elk3 (ETS transcription factor ELK3)
Mus musculus, TFLink, small- and large-scale evidence

Targets (49):
- Rubcn (RUN domain and cysteine-rich domain containing, Beclin 1-interacting protein)
- Stap2 (signal transducing adaptor family member 2)
- Ank1 (ankyrin 1, erythroid)
- Tut7 (terminal uridylyl transferase 7)
- Klhl9 (kelch-like 9)
- Zfyve21 (zinc finger, FYVE domain containing 21)
- Mprip (myosin phosphatase Rho interacting protein)
- Nos2 (nitric oxide synthase 2, inducible)
- Vps35l (VPS35 endosomal protein sorting factor like)
- Gm11168
- Gpbp1 (GC-rich promoter binding protein 1)
- Septin10 (septin 10)
- Gm10720
- Camkmt (calmodulin-lysine N-methyltransferase)
- Serpine1 (serine (or cysteine) peptidase inhibitor, clade E, member 1)
- Sp1 (trans-acting transcription factor 1)
- Flad1 (flavin adenine dinucleotide synthetase 1)
- Xrcc3 (X-ray repair complementing 3)
- Thrap3 (thyroid hormone receptor associated protein 3)
- Slc39a3 (solute carrier family 39 (zinc transporter), member 3)
- Hdlbp (high density lipoprotein (HDL) binding protein)
- Dmtf1 (cyclin D binding myb like transcription factor 1)
- Rps27l (ribosomal protein S27-like)
- Mief1 (mitochondrial elongation factor 1)
- Tmem60 (transmembrane protein 60)
- Septin2 (septin 2)
- Prepl (prolyl endopeptidase-like)
- Thap4 (THAP domain containing 4)
- Sowahc (sosondowah ankyrin repeat domain family member C)
- Nectin2 (nectin cell adhesion molecule 2)
- Nanos2 (nanos C2HC-type zinc finger 2)
- Zfp945 (zinc finger protein 945)
- Stk40 (serine/threonine kinase 40)
- Zfp760 (zinc finger protein 760)
- Chka (choline kinase alpha)
- Cpt2 (carnitine palmitoyltransferase 2)
- Gm10717
- Eif2ak3 (eukaryotic translation initiation factor 2 alpha kinase 3)
- Atg4b (autophagy related 4B, cysteine peptidase)
- Rpl27 (ribosomal protein L27)
- Hexim2 (hexamethylene bis-acetamide inducible 2)
- Kat7 (K(lysine) acetyltransferase 7)
- Phtf2 (putative homeodomain transcription factor 2)
- Hnrnpl (heterogeneous nuclear ribonucleoprotein L)
- Pcyt1a (phosphate cytidylyltransferase 1, choline, alpha isoform)
- Dcaf7 (DDB1 and CUL4 associated factor 7)
- Sp2 (Sp2 transcription factor)
- Vps37c (vacuolar protein sorting 37C)
- Scrib (scribbled planar cell polarity)
